Relations of Saccharomyces cerevisiae VPS28 in curated interaction databases, through Pathway Commons

VPS28 interacts with NAB2 (BioGRID) [PMID 19840948]; SNF8 (IntAct/BioGRID) [PMID 15086794, 16615894, 22579254]; VPS25 (IntAct/BioGRID) [PMID 15086794, 16615894, 18719252, 22579254]; VPS36 (IntAct/BioGRID) [PMID 15086794, 16615893, 16615894, 17215868, 22579254].